# Type II diabetes mellitus

Organism: Rattus norvegicus
Source: miEAA, KEGG mature

microRNAs (11):
- rno-miR-133a-3p
- rno-miR-133b-3p
- rno-miR-139-5p
- rno-miR-199a-5p
- rno-miR-290
- rno-miR-29a-3p
- rno-miR-30a-5p
- rno-miR-30c-1-3p
- rno-miR-350
- rno-miR-384-5p
- rno-miR-9a-3p
